Set: attachment of spindle microtubules to kinetochore
Species: Homo sapiens
Database: Harmonizome dataset GO Biological Process Annotations
Description: The process in which spindle microtubules become physically associated with the proteins making up the kinetochore complex. (Gene Ontology, GO_0008608)
Link: http://amigo.geneontology.org/amigo/term/GO:0008608
Set type: biological process
Association: gene-biological process associations from curated gene annotations
Measurement: association by literature curation

Genes (12):
CHAMP1, NDC80, BUB3, ZNF207, AURKB, RB1, TEX14, AURKC, SGO1, SEH1L, KNL1, CENPE
